Organism: Homo sapiens
Source: GeneSigDB
Tissue: Leukemia
Study organism: Human
Platform: affy_HG-U95Av2
Source paper: PMID 16341039, TableS71

Genes (221):
5S_RRNA, ABCC1, AC005962.1, AC008810.1, ACOX1, ADGRL2, ADRA1A, AGPAT2, AGPS, AHNAK2, AKAP17A, ANXA1, ANXA4, ARHGEF7, ARID3A, ARK2N, ARPC1B, ATF6B, ATP1B2, ATP6AP2, BEAN1, BLVRA, BST2, BTF3P12, BTN3A3,
BYSL, C1QL1, CACNA1C, CADM4, CASC3, CCDC6, CCL5, CCND1, CCNG1, CCNG2, CD2AP, CD44, CD63, CD69, CDH16, CDH2, CDK8, CEBPZ, CFHR4, CFLAR, CFP, CLPP, CLTB, CNTF, COA1,
COX7A1, CREB1, CRKL, CRYBB2, CRYGD, D87015.1, DAO, DDX17, DEFA3, DEGS1, DHRS2, DMXL1, DNAJA2, DOCK3, EEF1E1, EFEMP1, EHBP1, EIF3I, ELF2, EOLA2, EPB41, ETV6, F5, FBXO21, FCGR2B,
FETUB, FKBP2, FLNA, FMNL1, FMO6P, FSCN2, FZR1, GABRB1, GAS2, GNAT1, GNL1, GPC4, H4C15, H4C3, HLX, HNF1A, HNF1B, HNF4A, HNMT, HNRNPA1, HNRNPDL, HPGDS, HPX, HSPA5, HTR1B,
HTR2C, HYAL2, IFNA16, IGFBP2, IZUMO4, KDELR3, KIAA1549L, KLRC1, KNTC1, LEFTY2, LPCAT1, LSM12, LTF, MALL, MAP2K1, MAP2K5, MAP3K11, MARF1, MBD4, MCC, MDK, MEIS2, MELTF, MICA, MIR9-1HG,
MPPE1, MRPL28, MYB, MYL1, NECTIN1, NFRKB, NKTR, NLGN1, NPAS3, NPR2, NR2C1, NSA2, NXF1, OPCML, PAN2, PAWR, PAX2, PAX5, PCBP1, PCDH9, PFKFB2, PGK1, PI4KAP2, PIM2, PKD2,
PPP1R16B, PPP1R26, PPP2R2A, PREP, PSTPIP1, PTGER4, PTPN21, R3HDM2, RAD54L, RALA, RCOR1, RERE, RETSAT, RFC1, RFNG, RGL2, RGS16, RGS3, RHOG, RNH1, RPL11, RPL15, RPL4, RPS11, RPS21,
RPS27A, S100A2, S100A5, SACS, SEC11A, SEC22B, SEC23IP, SEC24A, SEC62, SEMA6C, SENP5, SEPTIN11, SLC10A1, SLC12A3, SLC1A3, SLC25A6, SLC35G6, SNAPC3, SNORA3A, SNORD54, SNORD58A, SPECC1L, SPHAR, SRPK2, SRSF5,
SRSF6, SRSF8, SS18L1, TMEM187, TREX1, TRIM16L, TRIO, TUBGCP4, TULP3, UGT2B15, UPK3BL1, USH2A, VAMP3, VDR, VENTXP7, VPS52, WAPL, Y_RNA, ZFR2, ZFYVE26, ZKSCAN5

Signature: Leukemia_Bogni06_238genes
Supplementary Table S7: Candidate genes associated with t-ML development after ALL treatment. Using a cumulative incidence regression model among the 267 B- or T-lineage patients  we found 238 probes significantly associated with time to t-ML development (? = 0.01). Probeset: probe set name. Description: Gene annotations for the human U95A chip  available at http://hcapps2.web.stjude.org/hcnetdat/affy/u95Av2.php Relative expression of the probe set in those who did develop t-ML compared to those who did not. P value for the chi-square test
